Organism: Homo sapiens
Source: Alliance of Genome Resources disease annotations
Evidence codes: IAGP association of genotype and phenotype; IDA direct assay; IEP expression pattern

Associated genes (4):
- DDR2 (discoidin domain receptor tyrosine kinase 2): implicated, IDA PMID:29043607
- CDK1 (cyclin dependent kinase 1): marker, IEP PMID:15017593
- ACE (angiotensin I converting enzyme): implicated, IAGP PMID:20438364
- IFITM1 (interferon induced transmembrane protein 1): implicated, IDA PMID:29043607

Disease: gallbladder adenocarcinoma
A gallbladder carcinoma that derives from epithelial cells of glandular origin.
Identifier: DOID:3500
Synonyms: adenocarcinoma of the gallbladder
Parent terms: is a adenocarcinoma; is a gallbladder carcinoma
